Relations of Homo sapiens STK10 in MSigDB transcription factor motif sets, through Pathway Commons

STK10 has its expression controlled by ELK1; ETS1; ETS2; GABPA; GABPB2; JUN; LEF1; PAX4.